# DDX1

Organism: Homo sapiens
Source: miEAA, NPInter precursor

microRNAs (3):
hsa-mir-6766, hsa-mir-222, hsa-mir-1260a
